Organism: Schizosaccharomyces pombe
Source: PomBase single-locus phenotype annotations

Genes whose perturbation gives this phenotype (1):
- bgs4 (cell wall and secondary septum 1,6 branched 1,3-beta-glucan synthase catalytic subunit Bgs4): sph1-1 (unknown, Not assayed or wild type, Substance quantification) PMID:2127797

Phenotype: increased concentration of polysaccharide in growth medium
A phenotype in which the concentration of one or more polysaccharides released into the growth medium by cells is higher than normal.
Identifier: FYPO:0002264
Synonyms: increased concentration of polysaccharides in growth medium; increased level of polysaccharide in growth medium
Parent terms: is a increased concentration of substance in growth medium
